GO term: negative regulation of chronic inflammatory response to antigenic stimulus
Species: Rattus norvegicus
Database: Gene Ontology annotations
Description: Any process that stops, prevents, or reduces the frequency, rate, or extent of a chronic inflammatory response to an antigenic stimulus.
Identifier: GO:0002875
Synonyms: down regulation of chronic inflammatory response to antigenic stimulus; down-regulation of chronic inflammatory response to antigenic stimulus; downregulation of chronic inflammatory response to antigenic stimulus
Parent terms: is a negative regulation of chronic inflammatory response; is a negative regulation of inflammatory response to antigenic stimulus; is a regulation of chronic inflammatory response to antigenic stimulus
Regulates: negatively regulates chronic inflammatory response to antigenic stimulus
Aspect: biological process
Evidence codes: ISO sequence orthology

Genes annotated directly (1):
- Il10 (interleukin 10): acts upstream of or within, ISO
